.beta.-Alanyl-L-histidine
Homo sapiens, DSigDB

Evidence: text mining of abstracts

Genes named with it (12):
- TNF (tumor necrosis factor): PMID 20463965, 20490319, 20490319, 23743168, 21787762
- BCL2 (BCL2 apoptosis regulator): PMID 22511917, 23454231, 22661399, 24206188, 20868662, 23872881
- SLC7A1 (solute carrier family 7 member 1): PMID 20941549, 23105891, 23768017, 20626506, 22533382, 21183419
- ROS1 (ROS proto-oncogene 1, receptor tyrosine kinase): PMID 21865735, 22496410, 21034531, 22137144, 22020114, 23118593
- CNDP1 (carnosine dipeptidase 1): PMID 19915793, 22286834, 20979941, 22510233, 19798566, 20082075
- CASP3 (caspase 3): PMID 23454231, 21693116, 22661399, 24463179, 20977750
- DIANPH: PMID 19915793, 21750159, 21865735, 21833769, 22496410, 23342076
- RHO (rhodopsin): PMID 21865855, 23773890, 24206188, 23762874, 21883446
- GPX1 (glutathione peroxidase 1): PMID 22961384, 21464095, 20941549, 22125679, 23701646, 19430956
- ATP8A2 (ATPase phospholipid transporting 8A2): PMID 24292217, 24276304, 23442334, 22137144, 19909581, 24804733
- LDHA (lactate dehydrogenase A): PMID 21053069, 21183419, 24905311, 21501601, 23011206
- CNDP2 (carnosine dipeptidase 2): PMID 21262300, 22525515, 21771575, 23342076, 24398899, 21573905
